Organism: Mus musculus
Source: miEAA, miRWalk GO mature

microRNAs (2):
- mmu-miR-136-5p
- mmu-miR-301b-3p

microRNA set: GO0006298 mismatch repair
